# nucleotide-binding oligomerization domain containing 1 signaling pathway

Organism: Canis lupus familiaris
Source: Gene Ontology annotations
Aspect: biological process
Evidence codes: IEA electronic annotation

The series of molecular signals initiated by the binding of a ligand (such as a bacterial peptidoglycan) to a cytoplasmic nucleotide-binding oligomerization domain containing 1 (NOD1) protein receptor, and ending with regulation of a downstream cellular process.

Genes annotated directly (2):
- NOD1 (nucleotide binding oligomerization domain containing 1): involved in, IEA
- RIPK2 (receptor interacting serine/threonine kinase 2): involved in, IEA

Identifier: GO:0070427
Synonyms: NOD1 signaling pathway; nucleotide-binding oligomerization domain containing 1 signalling pathway
Parent terms: is a nucleotide-binding domain, leucine rich repeat containing receptor signaling pathway
